Organism: Mus musculus
Source: miEAA, GO Annotations indirect mature

microRNAs (8):
- mmu-miR-149-5p
- mmu-miR-26a-5p
- mmu-miR-9-5p
- mmu-miR-3071-5p
- mmu-miR-24-3p
- mmu-miR-758-3p
- mmu-miR-34b-5p
- mmu-miR-362-5p

microRNA set: regulation of vascular permeability (GO:0043114)
